# NFKB UP OCILY10 ONLY

Organism: Homo sapiens
Source: SignatureDB (Staudt laboratory)

Genes (18):
- TRMT13
- CCL3
- CCL4
- CCND2
- CFLAR
- FKBP15
- HEATR1
- IL10
- LOC154761
- LYN
- MMP7
- MX1
- PLEK
- RGS1
- SAMD9L
- SELL
- STAT1
- ZNF335
